# endothelial cell, liver

Organism: Homo sapiens
Source: Human Reference Atlas ASCT+B tables
Organ: liver
References: https://doi.org/10.1038/srep44356

Gene markers (2):
- CD34 (CD34 molecule)
- PECAM1 (platelet and endothelial cell adhesion molecule 1)

Protein markers (5):
PECAM1, E-Selectin, VWF, CD34, Pal-E antigen

Located in: central vein; portal vein; hepatic artery
